# aminoacyl-tRNA synthetase multienzyme complex

Organism: Mus musculus
Source: Gene Ontology annotations
Aspect: cellular component
Evidence codes: IBA biological aspect of ancestor; IDA direct assay; IEA electronic annotation; IMP mutant phenotype; ISO sequence orthology; ISS sequence or structural similarity; NAS non-traceable author statement

A multienzyme complex found in all multicellular eukaryotes composed of eight proteins with aminoacyl-tRNA synthetase activities (abbreviated as: ArgRS, AspRS, GluProRS, GlnRS, IleRS, LeuRS, LysRS, MetRS where RS is the enzyme, preceded by the amino acid it uses as a substrate) as well as three non-synthetase proteins (p43, p38, and p18) with diverse functions. Several of these subunits are known dimers, so the total polypeptide count in the multisynthetase complex is at least fifteen. All of the enzymes in this assembly catalyze the same reaction, the covalent attachment of an amino acid to either the 2'- or 3'-hydroxyl of the 3'-terminal adenosine of tRNA, but using different substrates.

Genes annotated directly (12):
- Aimp1 (aminoacyl tRNA synthetase complex-interacting multifunctional protein 1): part of, IDA PMID:12060739; ISS; ISO
- Aimp2 (aminoacyl tRNA synthetase complex-interacting multifunctional protein 2): part of, IMP PMID:12060739; IEA; ISS; IBA; 1 more
- Dars1 (aspartyl-tRNA synthetase 1): part of, IDA PMID:12060739; IBA; IEA; ISO
- Eef1e1 (eukaryotic translation elongation factor 1 epsilon 1): part of, IDA PMID:12060739; NAS PMID:8849690; IEA; IBA; 1 more
- Eprs1 (glutamyl-prolyl-tRNA synthetase 1): part of, IDA PMID:12060739; IDA PMID:28178239; IBA; IEA; 1 more
- Iars1 (isoleucyl-tRNA synthetase 1): part of, IDA PMID:12060739; IEA; ISO
- Kars1 (lysyl-tRNA synthetase 1): part of, IDA PMID:12060739; IBA; ISO; IEA
- Lars1 (leucyl-tRNA synthetase 1): part of, IDA PMID:12060739; IEA; ISO
- Mars1 (methionine-tRNA synthetase 1): part of, IDA PMID:12060739; IBA; ISO; IEA
- Qars1 (glutaminyl-tRNA synthetase 1): part of, IDA PMID:12060739; ISO; IBA; IEA
- Rars1 (arginyl-tRNA synthetase 1): part of, IDA PMID:12060739; ISO; IEA
- Rpl5 (ribosomal protein L5): part of, ISO

Identifier: GO:0017101
Synonyms: aminoacyl-tRNA synthetase complex; multisynthetase complex
Parent terms: is a intracellular protein-containing complex; is a catalytic complex
